Cleft palate cardiac defect ectrodactyly
Homo sapiens, Enrichr library Rare Diseases AutoRIF ARCHS4 Predictions

Set type: genes associated with a disease
Resource: https://amp.pharm.mssm.edu/geneshot/

Genes (200):
SMPD1, SLC16A14, LAMB1, RECK, PCDHGB5, RP11-474L23.3, MMP14, DSEL, COL4A2, LCNL1, KIRREL1, ATP2B4, PCOLCE, PAMR1, ADAM9, RRAGA, CA12, COL8A2, CDC42BPB, SH3PXD2A, IGFBP6, RCN3, NTN4, NIN, CALD1,
PPP4R3B, GREM1, NDNF, MRGPRF, TLN1, MMP2, NDST1, EVC, ECE1, ACTN1, DIP2C-AS1, MICAL2, LOXL2, ABI3BP, PARVA, FLNA, COL16A1, THBS1, TEAD1, LTBP2, PLXNB2, LAMB2, NKAIN2, KDELR3, CCND1,
PTK7, SLC12A4, HEG1, COL5A1, TGFB1I1, LMO7, ADGRA2, CRIM1, DDR2, CAVIN1, FOSL2, SYDE1, VCL, ITGB1, FBLN2, PDCD1LG2, CREB3L1, EXT2, ZNF469, PXDN, FRMD6, SSC5D, ITGB5, COL4A4, NOTCH2,
IGFBP4, EXT1, GPC1, CLIC4, LMX1B, PXDC1, SEC61A1, VASN, NREP, ARHGEF17, ITGBL1, POFUT2, GALNT10, COPZ2, ADM, PLOD1, NIBAN2, EFEMP2, NFATC4, ADAMTS1, NFE2L1, CHPF, ITGA11, EVA1B, FKBP10,
TRAM2, FGF7, CALU, SLC17A8, TPM4, NID2, TBX2, TIMP2, MYOF, SNX33, MYO1C, LOXL1, BMP1, LOX, DKK3, AP000857.2, HDLBP, GAS6, RND3, CCDC80, TMEM127, GGT8P, SLC20A2, COL4A3, CD151,
MGARP, CYB5R3, TAGLN, PDGFRB, PDLIM7, MYL9, KIF13A, OSMR, MARVELD1, PALLD, GLIS1, WNT5B, TMEM114, B3GNT9, BDNF, MYH9, COL5A2, MRC2, FGF10, KANK2, LRP1, CHPF2, LATS2, CLMP, COL6A1,
PRRX2, CRTAP, GALNT2, FKBP9, LVRN, COL12A1, TATDN1P1, SLC4A11, EMILIN1, TMTC1, PTPRM, PRRX1, EHD2, LAMC1, CITED2, COL6A3, JCAD, FBN1, CDH11, MAP4, TGFBI, FSTL1, COL6A2, SLC39A13, LRP10,
MYLK, MXRA7, COL1A1, VEGFC, FN1, NR1D1, AC090094.1, IRS1, USP32P3, RUSC2, AIMP1P1, RAB11FIP5, LTBP1, CD248, EPG5, SERPINH1, SH3BP4, COL1A2, ADAMTS2, AFAP1, COL8A1, SCARF2, RP11-565J7.1, SPARC, MXRA8
